Organism: Homo sapiens
Source: ChEA3 tissue library, pancreas
Content: genes co-expressed with the factor in samples of this tissue

Co-expressed genes (300):
AKT2, HMX3, MED29, TIMM50, PAF1, BARX1, FOXO1B, HOXC13, HOXC12, DDX43, PSMC4, HMX2, PRR35, FBL, HOXC11, SUPT5H, ESX1, TBX1, RP11-126O22.1, CARD18, TMEM278, RPS16, PRAME, HHIPL2, KCNQ5,
CEND1, FBXO17, H3P4, ZNHIT6, TRIM6, EID2, VAX1, RP11-561N12.5, CIMAP1D, SAMD4B, RGS20, OOEP, RP1-302G2.5, HTR1B, FBXO27, DLL3, CYB5R2, KIF25, ELOVL2, RBM24, EIF3K, PITX3, MYBL1, CTB-14A14.2, GNA12,
ZNF780B, TPX2, POLR1E, DDIAS, RUMY2, NFKBIB, CTPS1, RP11-125H8.1, CEP55, PPP1R14A, PAX2, SLC35F2, RRM2, CGAS, ARHGAP11A, RP11-501C14.7, MICB, RP11-146E13.5, MELK, UBE2S, TP53TG3B, NRIP3, ATP8B3, RP11-71B7.1, KHSRPP1,
CBX3, ACOT12, LRFN1, ZNF878, RP11-126O22.11, AVPR2, PABIR2, EIF4G2, MAP3K10, RP11-126O22.9, CCP110, B4GALNT1, INHBB, DLX2, CCT6A, CA8, CEP20, EPB41L2, CIP2A, ATF5, RP11-126O22.2, NXN, ANLN, C1QTNF12, HOXC6,
ACP7, ARHGAP29, CENPI, RP11-126O22.10, SLC10A4, RP11-126O22.8, MFGE8, RUMY4, CCNP, RPSAP65, RPS6P8, DRAP1, KIF4A, RFLNB, RACGAP1, CLTA, MT1L, FAM43A, KRR1, KIF23, MRPS12, MCOLN2, RP11-561N12.6, FZD9, FAM43B,
SPDL1, PLEKHG2, GRHPR, SGO2, RP11-145E5.5, RP11-55J15.2, BTG4, TNNT1, OSTM1, BUB1, PERP, BIRC5, HOXB7, BUB1B, CBL, SATB2, RP11-126O22.7, NIPA1, CDCA5, AKAP12, ERCC6L, ARHGAP19, UBASH3B, CABYR, EFHD1,
CEP85, HAPLN3, PRC1, DLX3, OR2AG2, MRGBP, AC008427.2, SPAG5, RP11-834C11.12, ADORA2B, U2AF2, RBFA, DPY19L2P1, DYRK1B, EIF5A2, EPDR1, TCAM1P, WDR76, CD109, CDC7, BASP1, CYP26C1, EIF3EP1, NF2, EIF3B,
ANKRD63, FKBP1A, DEPDC1, FHL2, HERC4, AC013461.1, NEU4, TYMS, CCDC63, KLHL5, ECH1, BFAR, NETO2, RUMY1, ECT2, ZBTB5, MREG, KNL1, ALYREF, NUP98, CHD5, LA16C-60H5.7, GINS1, RP11-243J16.8, ASCC1,
GPIHBP1, INPP5A, NAP1L4, CCDC137, RP11-494O16.3, MTFR1, SPMAP2, HJURP, RNF182, CRIPTOP7, ABCC1, RRS1, KPNB1, CHEK1, WBP1L, SNX18P7, KLHL4, IPO7, KCTD1, FIGNL1, NRG2, RP11-38J22.2, NEMP1, POFUT1, PRIM2,
GBX2, GAS2L3, RP11-126O22.6, RP11-126O22.5, OR1F2P, CENPH, FSCN1, IL31RA, RP11-496I2.5, RP11-126O22.3, HSF2BP, SH2D5, ZNF546, NOLC1, HS3ST6, SLC25A43, BNIP3P11, PGAM1, EMD, RPL29P23, CENPVL3, LRRC8C, CENPVL1, RP11-141O19.1, UBE2M,
KCTD5, RP11-564D11.3, STAC, OIP5, RHPN2, PHLDA2, YBX2, CTD-2006C1.10, OTUB2, STEAP1B, KREMEN2, GALNT7, GRK1, C12orf56, NSUN2, ZWILCH, HLTF, ZNF215, RP3-525L6.2, BUB3, MERTK, MYPN, RAP2CP1, TRIM59, SARS2,
RP11-381E24.4, CHORDC1, PGAM5, AL590762.7, EIF3J, ELMOD1, ZNF239, PXN, CNTROB, MED15P5, OVOL3, CENPA, MGAT5B, CEP57L1, TP53TG3C, KIF11, SBK3, ITPRIPL1, SLC4A7, HELLS, VIM, ARL6IP1, PTPN14, PTCHD3, CDCA8

Transcription factor: HOXC10 (homeobox C10)
